peroxisome biogenesis disorder 7B
Homo sapiens, GenCC gene-disease validity submissions

Identifier: MONDO:0013939

Genes (1):
- PEX26 (peroxisomal biogenesis factor 26): strong (autosomal recessive, Ambry Genetics); definitive (autosomal recessive, G2P)
